Organism: Mus musculus
Source: Alliance of Genome Resources disease annotations
Evidence codes: IEA electronic annotation

Associated genes (1):
- Dync2i2 (dynein 2 intermediate chain 2): implicated via orthology, IEA based on DYNC2I2 (Hsa)

Disease: short-rib thoracic dysplasia 11 with or without polydactyly
An asphyxiating thoracic dystrophy that has material basis in homozygous or compound heterozygous mutation in the WDR34 gene on chromosome 9q34.
Identifier: DOID:0110095
Synonyms: SRTD11
Parent terms: is a asphyxiating thoracic dystrophy; is a autosomal recessive disease
